# A230050P20Rik

Organism: Mus musculus
Source: miEAA, miRTarBase mature

microRNAs (4):
mmu-miR-1894-5p mmu-miR-3473c mmu-miR-760-5p mmu-miR-343
